Organism: Homo sapiens
Source: Harmonizome dataset DrugBank Drug Targets
Set type: drug
Association: protein-drug associations by manual literature curation
Measurement: association by literature curation

Genes (17):
- CYP2D6 (cytochrome P450 family 2 subfamily D member 6 (gene/pseudogene))
- GABRA1 (gamma-aminobutyric acid type A receptor subunit alpha1)
- GABRA2 (gamma-aminobutyric acid type A receptor subunit alpha2)
- GABRA3 (gamma-aminobutyric acid type A receptor subunit alpha3)
- GABRA4 (gamma-aminobutyric acid type A receptor subunit alpha4)
- GABRA5 (gamma-aminobutyric acid type A receptor subunit alpha5)
- GABRA6 (gamma-aminobutyric acid type A receptor subunit alpha6)
- GABRB1 (gamma-aminobutyric acid type A receptor subunit beta1)
- GABRB2 (gamma-aminobutyric acid type A receptor subunit beta2)
- GABRB3 (gamma-aminobutyric acid type A receptor subunit beta3)
- GABRD (gamma-aminobutyric acid type A receptor subunit delta)
- GABRE (gamma-aminobutyric acid type A receptor subunit epsilon)
- GABRG1 (gamma-aminobutyric acid type A receptor subunit gamma1)
- GABRG2 (gamma-aminobutyric acid type A receptor subunit gamma2)
- GABRG3 (gamma-aminobutyric acid type A receptor subunit gamma3)
- GABRP (gamma-aminobutyric acid type A receptor subunit pi)
- GABRQ (gamma-aminobutyric acid type A receptor subunit theta)

Set: Chlordiazepoxide
A benzodiazepine that is 3H-1,4-benzodiazepine 4-oxide substituted by a chloro group at position 7, a phenyl group at position 5 and a methylamino group at position 2. (Chemical Entities of Biological Interest Ontology, CHEBI_3611)
Link: http://www.drugbank.ca/drugs/DB00475
